Organism: Schizosaccharomyces pombe
Source: PomBase single-locus phenotype annotations

Genes whose perturbation gives this phenotype (18):
- prp16 (ATP-dependent RNA helicase Prp16): prp16delta (deletion, microscopy) PMID:23697806
- ade2 (adenylosuccinate synthetase Ade2): ade2-17 (unknown, Not assayed or wild type, microscopy) PMID:499806; min10-15 (unknown, Not assayed or wild type, microscopy) PMID:499806
- ade8 (adenylosuccinate lyase Ade8): ade8-106 (unknown, Not assayed or wild type, microscopy) PMID:499806
- hmt2 (sulfide-quinone oxidoreductase): hmt2-E396K (amino_acid_mutation, Not assayed or wild type, cell growth assay) PMID:10224084; hmt2delta (deletion, cell growth assay) PMID:11679064
- ade7 (phosphoribosylaminoimidazolesuccinocarboxamide synthase): ade7-50 (unknown, Not assayed or wild type, microscopy) PMID:499806; ade7delta (deletion, cell growth assay) PMID:16436428
- ade3 (phosphoribosylformylglycinamidine synthase Ade3): min11-22 (unknown, Not assayed or wild type, microscopy) PMID:499806; ade3-58 (unknown, Not assayed or wild type, microscopy) PMID:499806
- ade10 (bifunctional IMP cyclohydrolase/phosphoribosylaminoimidazolecarboxamideformyltransferase): ade10-3H (unknown, Not assayed or wild type, microscopy) PMID:499806; min14-85 (unknown, Not assayed or wild type, microscopy) PMID:499806
- ade1 (phosphoribosylamine-glycine ligase/phosphoribosylformylglycinamidine cyclo-ligase): ade1-40 (unknown, Not assayed or wild type, microscopy) PMID:499806; min4-83 (unknown, Not assayed or wild type, microscopy) PMID:499806
- ade6 (phosphoribosylaminoimidazole carboxylase Ade6): ade6-L469 (partial_amino_acid_deletion, Not assayed or wild type, cell growth assay) PMID:25352017; ade6-M210 (amino_acid_mutation, Not assayed or wild type, cell growth assay) PMID:9017391; ade6-M210 (amino_acid_mutation, Not assayed or wild type, microscopy) PMID:499806; 7 more
- ade9 (trifunctional formate-tetrahydrofolate ligase/methenyltetrahydrofolate cyclohydrolase/methylenetetrahydrofolate dehydrogenase): min6-139 (unknown, Not assayed or wild type, microscopy) PMID:499806; ade9-8H (unknown, Not assayed or wild type, microscopy) PMID:499806
- ade4 (amidophosphoribosyltransferase Ade4): min13-32 (unknown, Not assayed or wild type, microscopy) PMID:499806; ade4-31 (unknown, Not assayed or wild type, microscopy) PMID:499806
- hem15 (ferrochelatase Hem15): hem15delta (deletion, microscopy) PMID:23697806
- alp4 (gamma tubulin complex GCP2 subunit Alp4): alp4delta (deletion, microscopy) PMID:23697806
- rot1 (chaperone Rot1): rot1delta (deletion, microscopy) PMID:23697806
- pos5 (NADH kinase Pos5): pos5delta (deletion, cell growth assay) PMID:41926382
- SPOM_SPAC22E12.02 (splicing factor, WW domain -binding Rbm42): SPAC22E12.02delta (deletion, microscopy) PMID:23697806
- ade5 (phosphoribosylglycinamide formyltransferase): ade5-36 (unknown, Not assayed or wild type, microscopy) PMID:499806
- sec59 (dolichol kinase Sec59): sec59delta (deletion, microscopy) PMID:23697806

Further genes annotated to more specific terms (14):
coq3 coq4 coq5 coq7 cys11 hem25 leu5 oga1 pho8 ppt1 ptc4 tom70 vps66 ymc1

Phenotype: increased cellular pigment accumulation
A cellular process phenotype observed in the vegetative growth phase of the life cycle in which the occurrence of cellular pigment accumulation is increased.
Identifier: FYPO:0000741
Synonyms: abnormal cellular pigment accumulation; increased cellular pigment accumulation during vegetative growth
Parent terms: is a cellular pigment accumulation phenotype; is a abnormal cellular process during vegetative growth
Child terms with annotated genes: increased cellular pigment accumulation during cellular response to caffeine (1); increased cellular pigment accumulation during cellular response to cadmium ion (14)
